deubiquitinase activator activity
Homo sapiens, Gene Ontology annotations

Binds to and increases the activity of a deubiquitinase.

Identifier: GO:0035800
Parent terms: is a peptidase activator activity
Aspect: molecular function
Evidence codes: IBA biological aspect of ancestor; IDA direct assay; IEA electronic annotation; IMP mutant phenotype

Genes annotated directly (6):
- WDR20 (WD repeat domain 20): enables, IDA PMID:20147737; IDA PMID:27373336; IBA
- VCP (valosin containing protein): enables, IDA (has input ATXN3) PMID:22970133
- TIFAB (TIFA inhibitor): enables, IDA (has input USP15) PMID:32101751; IBA; IEA
- WDR48 (WD repeat domain 48): enables, IDA PMID:18082604; IDA PMID:19075014; IDA PMID:24145035; IDA PMID:31253762
- TANK (TRAF family member associated NFKB activator): enables, IMP PMID:25861989
- DMWD (DM1 locus, WD repeat containing): enables, IDA PMID:33844468; IBA
